Organism: Homo sapiens
Source: miEAA, miRPathDB GO Biological process mature

microRNAs (1):
- hsa-miR-93-3p

microRNA set: dihydrofolate metabolic process
